GO term: circadian sleep/wake cycle
Species: Drosophila melanogaster
Database: Gene Ontology annotations
Description: The cycle from wakefulness through an orderly succession of sleep states and stages that occurs on an approximately 24 hour rhythm.
Identifier: GO:0042745
Parent terms: is a circadian behavior
Child terms with annotated genes: circadian sleep/wake cycle process (5)
Aspect: biological process
Evidence codes: IDA direct assay; IGI genetic interaction; IMP mutant phenotype; TAS traceable author statement

Genes annotated directly (5):
- per (period): involved in, TAS PMID:12111533
- ITP (Ion transport peptide): involved in, IGI with Pdf PMID:25031396
- DAT (Dopamine transporter): involved in, IDA PMID:16093388; IMP PMID:25232310
- Pdf (Pigment-dispersing factor): involved in, IMP PMID:19038223; IGI with ITP PMID:25031396
- Pdfr (Pigment-dispersing factor receptor): involved in, IMP PMID:19038223

Further genes annotated to more specific terms (5):
Fmr1 Ih Nipped-B Sik3 Hk
